Set: survival
Species: Homo sapiens
Database: Harmonizome dataset GeneRIF Biological Term Annotations
Description: Time of survival is an information entity which is about the length of time a material entity has survived after some adverse event, such as infection from a disease. (Experimental Factor Ontology, EFO_0000714)
Set type: biological term
Association: gene-biological term associations from literature-supported statements describing functions of genes
Measurement: association by literature curation

Genes (2511):
A1CF, AATF, ABCB1, ABCB5, ABCC1, ABCC11, ABCC2, ABCC3, ABCC4, ABCF2, ABCG2, ABI1, ABL1, ABL2, ABRAXAS1, ACE, ACER3, ACIN1, ACKR1, ACKR2, ACKR3, ACKR4, ACLY, ACO2, ACRBP,
ACSL5, ACTN1, ACTN3, ACTN4, ACVR1, ADA, ADAM10, ADAM17, ADAM22, ADAM28, ADAM8, ADAM9, ADAMTS15, ADAMTS8, ADAR, ADGRA2, ADGRE2, ADGRE3, ADH1A, ADH4, ADIPOQ, ADIPOR1, ADM, ADORA1, ADORA2A,
ADORA3, ADPGK, ADRA2C, ADRB1, ADRB2, AEBP1, AFAP1L2, AFP, AGAP2, AGER, AGO2, AGR2, AGR3, AGT, AGTR1, AHR, AHSG, AICDA, AIF1, AIFM1, AIFM2, AIPL1, AKAP1, AKAP12, AKAP3,
AKR1B10, AKR1C1, AKR1C2, AKR1C3, AKT1, AKT2, AKT3, ALCAM, ALDH1A1, ALDH2, ALDH3A1, ALDOA, ALK, ALKBH3, ALKBH8, ALOX15, ALOX5, ALPL, ALX1, AMACR, AMER1, AMIGO2, AMOT, AMPD1, ANG,
ANGPT1, ANGPT2, ANGPT4, ANGPTL2, ANGPTL3, ANKHD1, ANOS1, ANP32A, ANPEP, ANXA1, ANXA2, ANXA4, ANXA5, APAF1, APC, APEX1, API5, APLN, APLP2, APOB, APOD, APOE, APP, AQP1, AQP3,
AQP5, AR, ARAF, AREG, ARG2, ARHGDIA, ARID1A, ARID4B, ARL11, ARL6IP1, ARR3, ARRB1, ARRDC3, ASAH2, ASNS, ASPSCR1, ASS1, ASXL1, ATAD2, ATAD3B, ATAD5, ATF1, ATF2, ATF4, ATF5,
ATF6, ATG9A, ATL3, ATM, ATP1A2, ATP2A2, ATP7A, ATR, ATRX, AURKA, AURKB, AVP, AXIN1, AXL, AZGP1, B2M, B3GAT1, B4GALT1, BAALC, BACH1, BAD, BAG1, BAG3, BAG6, BAK1,
BAP1, BARD1, BAX, BBC3, BCAR1, BCCIP, BCL10, BCL11A, BCL2, BCL2A1, BCL2L1, BCL2L11, BCL2L12, BCL2L2, BCL3, BCL6, BCL6B, BCR, BDH2, BDNF, BECN1, BID, BIRC2, BIRC3, BIRC5,
BIRC7, BLACAT1, BLM, BLMH, BMAL1, BMF, BMI1, BMP2, BMP4, BMP5, BMP6, BMP7, BMPR2, BMX, BNIP3, BNIP3L, BRAF, BRCA1, BRCA2, BRCC3, BRF2, BRMS1, BSG, BST2, BTBD2,
BTG1, BTG2, BTK, BTRC, BUB1B, C1QA, C1QBP, C3, C4A, C4B, C5, C5AR1, C8orf17, C9orf72, CA1, CA12, CA2, CA9, CADM1, CALB2, CALCA, CALM1, CALR, CAMK2G, CAMK4,
CAMP, CAMTA1, CAPG, CAPN1, CAPN10, CAPNS1, CAPRIN1, CAPS, CARD10, CARD8, CARM1, CARTPT, CASK, CASP1, CASP10, CASP2, CASP3, CASP5, CASP7, CASP8, CASP9, CASR, CAT, CAV1, CAV2,
CBFB, CBL, CBR3, CBX2, CBX7, CCAR1, CCAR2, CCBE1, CCDC50, CCDC88A, CCKBR, CCL17, CCL18, CCL19, CCL2, CCL21, CCL3, CCL3L1, CCL5, CCN1, CCN2, CCN3, CCN4, CCN6, CCNA2,
CCNB1, CCNB2, CCND1, CCND2, CCND3, CCNE1, CCNG1, CCNG2, CCR1, CCR2, CCR5, CCR6, CCR7, CD14, CD151, CD163, CD19, CD1D, CD2, CD200, CD24, CD247, CD27, CD274, CD276,
CD28, CD300A, CD33, CD34, CD36, CD37, CD38, CD4, CD40, CD40LG, CD44, CD46, CD47, CD5, CD53, CD55, CD5L, CD63, CD68, CD70, CD74, CD79A, CD80, CD82, CD84,
CD86, CD8A, CD9, CD99, CDA, CDC20, CDC25A, CDC27, CDC42, CDC6, CDCP1, CDH1, CDH11, CDH13, CDH17, CDH2, CDH3, CDH4, CDH5, CDHR1, CDIP1, CDK1, CDK11B, CDK14, CDK2,
CDK4, CDK5, CDK5R1, CDK5R2, CDK6, CDKN1A, CDKN1B, CDKN1C, CDKN2A, CDKN2B, CDKN2D, CDKN3, CDX2, CEACAM1, CEACAM3, CEACAM5, CEACAM6, CEBPA, CEBPB, CELA3B, CENPA, CENPB, CENPE, CENPF, CENPH,
CEP164, CERS1, CFH, CFL1, CFLAR, CFTR, CGA, CGB3, CHAF1B, CHD1, CHD1L, CHD5, CHEK1, CHEK2, CHFR, CHGA, CHI3L1, CHKA, CHRM3, CHRNA5, CHUK, CIAPIN1, CIDEA, CIDEB, CIDEC,
CIP2A, CKAP2, CKAP4, CKAP5, CKM, CKS1B, CKS2, CLCN2, CLDN1, CLDN18, CLDN3, CLDN4, CLDN5, CLDN7, CLEC3B, CLIC1, CLK2, CLN3, CLN6, CLOCK, CLTC, CLU, CMA1, CMKLR1, CMTM7,
CNDP1, CNKSR3, CNP, CNR1, CNR2, CNTF, COBLL1, COL18A1, COL1A1, COL4A1, COL4A3, COMMD1, COMP, COMT, COPA, COPS5, CORO1A, CPD, CPEB1, CPSF4, CRBN, CREB1, CREBBP, CREM, CRH,
CRIP1, CRKL, CRNN, CRP, CRTC1, CRTC2, CRYAA, CRYAB, CSE1L, CSF1, CSF1R, CSF2, CSF2RB, CSF3, CSF3R, CSK, CSMD1, CSMD2, CSNK1A1, CSNK1E, CSNK2A1, CSPG4, CST3, CST6, CSTB,
CTAG1B, CTAGE1, CTCF, CTCFL, CTDSPL, CTHRC1, CTLA4, CTNNA1, CTNNB1, CTNNBIP1, CTNND1, CTSB, CTSS, CTSZ, CTTN, CUL1, CUL4A, CUL9, CUX1, CX3CL1, CX3CR1, CXADR, CXCL10, CXCL12, CXCL13,
CXCL14, CXCL16, CXCL6, CXCL8, CXCR1, CXCR2, CXCR3, CXCR4, CXXC4, CYBA, CYBB, CYCS, CYFIP2, CYLD, CYP17A1, CYP19A1, CYP1A1, CYP1B1, CYP24A1, CYP27B1, CYP2C19, CYP2D6, CYP2E1, CYP3A4, CYP7B1,
CYSLTR1, CYTH2, CYTH3, DAP, DAPK1, DAPK2, DAPK3, DAXX, DBF4, DCC, DCD, DCK, DCLRE1B, DCN, DCUN1D3, DCX, DDC, DDIT3, DDIT4, DDR1, DDT, DEK, DELEC1, DENND2D, DEPP1,
DEPTOR, DHDH, DHFR, DIABLO, DICER1, DIRAS3, DKK1, DKK3, DLC1, DLEC1, DLGAP5, DLK1, DLL1, DLX2, DMAP1, DMD, DMTF1, DNAJA3, DNAJB1, DNAJB4, DNAJC10, DNAJC3, DNASE1L1, DNMT1, DNMT3A,
DNMT3B, DNPEP, DOCK8, DPP4, DPP9, DPYD, DRAM2, DRD2, DRD3, DSP, DTL, DUSP1, DUSP12, DUSP4, DUSP6, DYNC2I2, DYRK1A, DYRK1B, DYRK3, E2F1, E2F4, E2F6, EBAG9, ECD, ECM1,
ECT2, EDN1, EDN2, EDN3, EDNRA, EDNRB, EEF1A1, EEF1A2, EEF2K, EFEMP1, EFNA1, EGF, EGFR, EGLN1, EGLN3, EGR1, EHF, EHMT2, EI24, EIF2AK3, EIF2AK4, EIF2S1, EIF3C, EIF3E, EIF3H,
EIF4A2, EIF4B, EIF4E, EIF4EBP1, EIF4EBP3, EIF4G1, EIF4G2, EIF5A, EIF5A2, ELAPOR1, ELAVL1, ELF1, ELF2, ELK1, ELP3, EML4, EMP1, EN2, ENG, ENO2, ENPP2, EP300, EPAS1, EPCAM, EPHA1,
EPHA2, EPHA3, EPHA4, EPHA7, EPHB1, EPHB2, EPHB3, EPHB4, EPHB6, EPO, EPOR, EPS8, ERAP1, ERAS, ERBB2, ERBB3, ERBB4, ERCC1, ERCC2, ERCC5, ERCC6, ERG, ERH, ERLEC1, ERN1,
ERP29, ERRFI1, ERVW-1, ESM1, ESR1, ESR2, ETS1, ETS2, ETV1, ETV5, ETV6, ETV7, EWSR1, EXOC2, EXOSC3, EZH2, EZR, F10, F13A1, F13B, F2, F2R, F3, F5, F7,
FABP3, FABP5, FABP7, FADD, FAIM, FAIM2, FAM107A, FANCC, FANCD2, FANCF, FANCL, FAP, FAS, FASLG, FASN, FASTK, FBH1, FBL, FBLIM1, FBLN5, FBXO32, FBXO5, FBXW7, FCER2, FCGR1A,
FCGR2A, FCGR2B, FCGR3A, FCGR3B, FCN1, FCN3, FCRL2, FCRLB, FER, FERMT1, FGB, FGD5, FGF1, FGF17, FGF18, FGF2, FGF3, FGF7, FGF8, FGFBP1, FGFR1, FGFR2, FGFR3, FGFR4, FHIT,
FHL2, FIGLA, FKBPL, FLI1, FLII, FLNA, FLOT1, FLT1, FLT3, FLT3LG, FLT4, FMNL2, FN1, FOLH1, FOLR1, FOS, FOSB, FOSL1, FOXA1, FOXC2, FOXE3, FOXM1, FOXO1, FOXO3, FOXO4,
FOXP1, FOXP3, FOXQ1, FSCN1, FSCN2, FSHR, FST, FTH1, FTO, FUBP1, FUS, FUT1, FUT3, FUT8, FXN, FYN, FZD6, FZD7, G3BP1, G6PD, GAB1, GAB2, GABARAPL1, GABPA, GABPB1,
GAD2, GADD45B, GADD45GIP1, GAK, GALC, GALNT9, GALR2, GAPDH, GAS5, GAS6, GAST, GATA1, GATA2, GATA3, GATA4, GATA5, GATA6, GCLC, GCNT1, GCSAM, GDF15, GDF6, GDNF, GEMIN2, GEMIN7,
GFER, GFRA1, GH1, GHRL, GIMAP1, GIP, GIPC1, GJA1, GJB2, GJC1, GLB1, GLI1, GLO1, GLP1R, GLP2R, GLRX3, GLS2, GLTP, GNAL, GNAS, GNB3, GNB4, GNL3, GNRH1, GOLGA2,
GOLM1, GOLM2, GOLPH3, GPBAR1, GPC3, GPER1, GPI, GPNMB, GPR12, GPR18, GPRASP3, GPRC6A, GPX2, GPX4, GRB10, GRB2, GREB1, GRHPR, GRIA1, GRK2, GRK6, GRM3, GRM4, GRN, GSK3A,
GSK3B, GSN, GSS, GSTA1, GSTA4, GSTA5, GSTM1, GSTM4, GSTO1, GSTP1, GSTT1, GTF2I, GUCY2C, GZMB, H2AX, H3-3A, H3-4, H3C3, H4C16, H4C6, HAMP, HARS1, HAS1, HAVCR2, HAX1,
HBA1, HBB, HBEGF, HCK, HCLS1, HCST, HDAC1, HDAC10, HDAC2, HDAC3, HDAC4, HDAC6, HDGF, HDLBP, HERPUD1, HES1, HFE, HGF, HIC1, HIF1A, HIF1AN, HILPDA, HIP1, HIPK2, HJURP,
HK1, HK2, HLA-A, HLA-B, HLA-C, HLA-DMB, HLA-DPB1, HLA-DQB1, HLA-DRB1, HLA-E, HLA-G, HLF, HLX, HMGA1, HMGA2, HMGB1, HMGCR, HMMR, HMOX1, HNRNPA2B1, HNRNPH1, HNRNPK, HOPX, HOXA13, HOXA7,
HOXA9, HOXB13, HOXB4, HOXB7, HOXB8, HOXB9, HOXC6, HOXD9, HP, HPGD, HPSE, HPSE2, HRAS, HS3ST2, HSD17B1, HSD17B12, HSD17B14, HSF1, HSP90AA1, HSP90AA2P, HSP90AB1, HSPA13, HSPA1A, HSPA1B, HSPA4,
HSPA5, HSPA6, HSPA8, HSPB1, HSPB2, HSPB8, HSPD1, HSPE1, HSPG2, HTR1A, HTRA1, HTRA2, HTT, HYAL1, HYPK, IBTK, ICAM1, ICOS, ICOSLG, ID1, ID2, IDH1, IDH2, IDO1, IER3,
IFI27, IFI6, IFIT2, IFITM1, IFNAR1, IFNG, IFNGR1, IFNL3, IGF1, IGF1R, IGF2, IGF2BP1, IGF2BP3, IGF2R, IGFALS, IGFBP1, IGFBP2, IGFBP3, IGFBP5, IGFBP6, IGFBP7, IGH, IKBKB, IKBKE, IKBKG,
IKZF1, IL10, IL11, IL12B, IL13, IL13RA1, IL15, IL15RA, IL16, IL17A, IL18, IL19, IL1A, IL1B, IL1RN, IL2, IL21, IL22, IL23A, IL24, IL26, IL27, IL2RA, IL2RG, IL3,
IL32, IL33, IL34, IL4, IL4R, IL6, IL6R, IL6ST, IL7, IL7R, ILK, ILKAP, IMP3, IMPG1, IMPG2, INA, ING1, ING2, ING5, INHBA, INHBC, INS, INSL3, INSR, IP6K2,
IRF1, IRF2BP2, IRF4, IRF7, IRS1, IRS2, IRX2, ISG15, ISL1, ITGA2, ITGA2B, ITGA3, ITGA4, ITGA5, ITGA6, ITGA9, ITGAE, ITGAL, ITGAM, ITGAV, ITGB1, ITGB1BP1, ITGB2, ITGB3, ITGB4,
ITGB6, ITSN1, JADE1, JAG1, JAGN1, JAK1, JAK2, JDP2, JUN, JUP, KAT5, KAT8, KCNE5, KCNH1, KCNH2, KCNK3, KCNK9, KCNQ1, KDM1A, KDM4A, KDM4B, KDM4C, KDM4D, KDR, KDSR,
KEAP1, KHDRBS1, KHDRBS3, KIDINS220, KIF11, KIF14, KIF3B, KIF5B, KIFAP3, KIFC1, KIR2DL3, KIR2DL4, KIR2DS2, KIR2DS5, KIR3DL2, KISS1, KISS1R, KIT, KITLG, KL, KLF1, KLF17, KLF4, KLF5, KLF6,
KLF8, KLHL41, KLK10, KLK11, KLK13, KLK14, KLK15, KLK3, KLK4, KLK6, KLLN, KLRC1, KLRC2, KLRK1, KMT2A, KMT2E, KMT5A, KNG1, KPNA2, KPNB1, KRAS, KRT18, KRT19, KRT20, KRT5,
KRT8, KRT81, L1CAM, L1TD1, LAMA1, LAMA4, LAMA5, LAMP2, LAPTM4B, LASP1, LCK, LCMT1, LCN2, LDHA, LDHB, LDLR, LEF1, LEP, LEPR, LGALS1, LGALS3, LGALS3BP, LGALS9, LGI1, LGR5,
LHCGR, LIF, LIG3, LIG4, LILRB1, LIMS1, LIN28A, LINC00467, LIPC, LLGL1, LMO2, LMO4, LMTK3, LONP1, LOX, LOXL2, LPAR2, LPL, LRG1, LRIG2, LRP1, LRP6, LRRK2, LRRN3, LTA,
LTB4R, LTF, LYN, LYPD3, LZTS1, MACC1, MAD2L1, MADD, MAGEA3, MAGEA4, MAGEC1, MAGEC2, MAGED4B, MALAT1, MAML1, MAML2, MAOA, MAP2K1, MAP2K4, MAP2K5, MAP3K1, MAP3K10, MAP3K11, MAP3K12, MAP3K14,
MAP3K5, MAP3K7, MAP3K8, MAP4K1, MAP4K4, MAPK1, MAPK10, MAPK11, MAPK12, MAPK14, MAPK3, MAPK7, MAPK8, MAPK8IP1, MAPK9, MAPKAP1, MAPKAPK2, MAPT, MARCHF5, MARCKSL1, MARVELD3, MASP2, MAT2A, MAT2B, MBD1,
MBD2, MBL2, MBP, MC1R, MCAM, MCL1, MCM4, MCM5, MCM7, MCPH1, MCU, MDC1, MDK, MDM2, MDM4, MECOM, MECP2, MED1, MED29, MEF2D, MELK, MEN1, MEOX2, MEPE, MERTK,
MET, MFAP5, MFN2, MGAT5, MGLL, MGMT, MIA, MIB1, MICA, MICB, MIF, MIR100, MIR101-1, MIR106A, MIR10B, MIR122, MIR125A, MIR125B1, MIR125B2, MIR126, MIR128-1, MIR130A, MIR130B, MIR133B, MIR135A1,
MIR138-1, MIR141, MIR142, MIR143, MIR145, MIR146A, MIR146B, MIR150, MIR151A, MIR155, MIR15A, MIR16-1, MIR17, MIR181B1, MIR181B2, MIR182, MIR185, MIR190A, MIR195, MIR199B, MIR19B1, MIR200A, MIR200B, MIR200C, MIR203A,
MIR205, MIR20A, MIR21, MIR210, MIR214, MIR215, MIR218-1, MIR22, MIR221, MIR222, MIR223, MIR224, MIR23B, MIR24-1, MIR24-2, MIR26A1, MIR26B, MIR27A, MIR29C, MIR302A, MIR30A, MIR30C1, MIR30D, MIR30E, MIR31,
MIR323A, MIR326, MIR328, MIR335, MIR34A, MIR34B, MIR374A, MIR374B, MIR375, MIR378A, MIR425, MIR429, MIR449A, MIR450B, MIR486-1, MIR502, MIR504, MIR518B, MIR520G, MIR525, MIR548M, MIR569, MIR625, MIR885, MIR9-1,
MIR92A1, MIR92A2, MIR93, MIR96, MIR98, MIRLET7A1, MIRLET7A3, MIRLET7B, MIRLET7E, MIRLET7G, MIRLET7I, MITF, MKI67, MLANA, MLH1, MLLT3, MME, MMP1, MMP11, MMP12, MMP13, MMP14, MMP2, MMP21, MMP3,
MMP7, MMP8, MMP9, MMS19, MPG, MPL, MPO, MPPED2, MRC1, MRE11, MS4A1, MSH2, MSH6, MSI1, MSI2, MSLN, MSN, MSR1, MST1, MST1R, MSX2, MT-CO2, MT-ND4, MTA1, MTA3,
MTAP, MTDH, MTHFD1, MTHFR, MTM1, MTMR2, MTNR1A, MTOR, MTPAP, MTR, MTSS1, MTTP, MUC1, MUC16, MUC2, MUC4, MUC5AC, MUC5B, MUM1, MUS81, MUTYH, MVP, MYB, MYBBP1A, MYBL2,
MYC, MYCL, MYCN, MYD88, MYO18A, MYO5A, MYOG, MYT1, NAA10, NAA15, NACC1, NAIP, NAMPT, NANOG, NAPA, NAPSA, NASP, NAT2, NBN, NCAM1, NCF2, NCK1, NCK2, NCOA1, NCOA2,
NCOA3, NCOR1, NCOR2, NCR2, NDRG1, NDRG4, NECTIN1, NEDD1, NEDD9, NEFL, NEIL1, NEK2, NES, NET1, NEU3, NEUROD1, NEWENTRY, NF1, NFATC1, NFATC2, NFE2L1, NFE2L2, NFIB, NFIL3, NFKB1,
NFKBIA, NGF, NGFR, NHERF1, NISCH, NKX2-1, NKX2-8, NLRC4, NME1, NME2, NMNAT2, NNAT, NNMT, NOD2, NOG, NOS1, NOS2, NOS3, NOTCH1, NOTCH2, NOTCH3, NOTCH4, NOX4, NPAS2, NPBWR1,
NPHS1, NPM1, NPPA, NPPB, NPR1, NPRL2, NPTX1, NPTX2, NPY, NQO1, NR0B1, NR1D1, NR1H3, NR1I2, NR2C2, NR2E1, NR3C1, NR3C2, NR4A1, NR4A2, NR4A3, NRAS, NRBP2, NRG1, NRG3,
NRG4, NRP1, NRP2, NRSN2, NSD2, NSD3, NTF3, NTF4, NTN1, NTN4, NTRK1, NTRK2, NTRK3, NTS, NUAK1, NUAK2, NUCB2, NUCLEOLIN, NUDT1, NUDT5, NUMA1, NUPR1, NUTM1, ODC1, OGFOD1,
OGG1, OLIG1, OPRK1, OPRM1, ORAI1, OSBP2, OSCAR, OSR1, OTP, OTUD7B, OXER1, P2RX4, P2RX7, P2RY6, PA2G4, PAG1, PAGE5, PAGR1, PAK1, PAK4, PANX2, PAPSS1, PARG, PARK7, PARP1,
PARP9, PARVB, PAWR, PAX2, PAX3, PAX6, PAX7, PAX8, PAXIP1, PBK, PBRM1, PBX1, PBX2, PC, PCA3, PCAT1, PCBP2, PCDH10, PCDHGB6, PCGF2, PCLAF, PCNA, PCOTH, PDCD1, PDCD10,
PDCD1LG2, PDCD4, PDCD6, PDE1A, PDE7A, PDGFB, PDGFC, PDGFRA, PDGFRB, PDHA1, PDK1, PDLIM4, PDPK1, PDPN, PDS5A, PDX1, PEA15, PEBP1, PECAM1, PELP1, PENK, PER1, PER2, PER3, PEX1,
PF4, PFKFB4, PFKM, PGF, PGP, PGR, PGRMC1, PHB1, PHB2, PHF20, PHF3, PHF8, PHIP, PHLPP1, PHOX2B, PI3, PID1, PIGA, PIGR, PIK3C2A, PIK3C2B, PIK3CA, PIK3CB, PIK3CD, PIK3CG,
PIK3R1, PIK3R2, PIM1, PIM2, PIN1, PINK1, PITX2, PIWIL1, PIWIL2, PIWIL4, PJA2, PKD2, PKD3, PKM, PKP1, PLA2G10, PLA2G15, PLA2G2A, PLA2G6, PLA2G7, PLAGL1, PLAU, PLAUR, PLCB1, PLCE1,
PLCG1, PLD1, PLD2, PLG, PLIN1, PLIN2, PLK1, PLK2, PLPP5, PLS3, PLSCR1, PLXNA1, PMAIP1, PML, PMP22, PNKD, PNPLA3, POLB, POLG, POLL, POLQ, POLR2G, PON1, POSTN, POU2F1,
POU2F2, POU4F1, POU4F2, POU5F1, POU5F1B, PPARA, PPARD, PPARG, PPIA, PPIB, PPL, PPM1D, PPP1CA, PPP1CB, PPP1CC, PPP1R13L, PPP1R15A, PPP1R1B, PPP1R9B, PPP2CA, PPP2R2A, PPP2R2B, PPP2R2D, PPP4C, PPP4R2,
PPP5C, PRAF2, PRAME, PRAP1, PRDM1, PRDM16, PRDM2, PRDX1, PRDX2, PRKAA1, PRKAA2, PRKAB1, PRKACA, PRKAR1A, PRKCA, PRKCB, PRKCD, PRKCE, PRKCG, PRKCI, PRKCQ, PRKCZ, PRKD1, PRKDC, PRKN,
PRL, PRLR, PRMT1, PRMT5, PRNP, PROCR, PROK2, PROM1, PROS1, PROX1, PRP4K, PRPF31, PRR13, PRR15, PRSS50, PRTG, PRTN3, PRUNE2, PSAP, PSCA, PSD3, PSEN1, PSIP1, PSMA3, PSMA6,
PSMB1, PSMB5, PSMD4, PSME3, PTAFR, PTCH1, PTEN, PTF1A, PTGER1, PTGER3, PTGER4, PTGS2, PTH, PTH1R, PTHLH, PTK2, PTK2B, PTK6, PTK7, PTMA, PTP4A1, PTP4A2, PTP4A3, PTPA, PTPN1,
PTPN11, PTPN12, PTPN6, PTPRB, PTPRC, PTPRE, PTPRH, PTPRJ, PTPRM, PTPRN, PTPRO, PTPRZ1, PTRH2, PTTG1, PXN, PYCARD, QKI, RAB11A, RAB5A, RABL6, RAC1, RACGAP1, RACK1, RAD18, RAD21,
RAD50, RAD51, RAD9A, RAET1E, RAF1, RALA, RALB, RALBP1, RALY, RAN, RAP1A, RAP1B, RAP1GAP, RAPGEF1, RARB, RARRES2, RASA1, RASGRP1, RASSF1, RB1, RBBP8, RBFOX2, RBL2, RBM15, RBM20,
RBM3, RBM38, RBMXL2, RBP4, RCHY1, RDX, RECK, REG1A, REL, RELA, RELB, RET, RETNLB, RETREG1, RFC2, RGN, RGS1, RGS10, RGS16, RGS17, RGS3, RHEB, RHOA, RHOB, RHOC,
RHOH, RHOT1, RICTOR, RIOX2, RIPK1, RIPK2, RIPK3, RIPK4, RIT1, RLIM, RND3, RNF11, RNF180, RNF8, RNLS, RNU4ATAC, ROCK1, ROMO1, ROR1, ROS1, RPA2, RPL19, RPRM, RPS14, RPS19BP1,
RPS6, RPS6KA1, RPS6KA3, RPS6KB1, RPTOR, RRAS, RRAS2, RRM1, RRM2, RRM2B, RSF1, RTEL1, RTKN, RTN3, RUMY1, RUNX1, RUNX2, RUNX3, RXFP1, RXRA, RXRB, RYR2, S100A1, S100A2, S100A4,
S100A6, S100A8, S100A9, S100B, S100P, S1PR1, S1PR2, S1PR3, SACK1B, SAE1, SALL2, SALL4, SAMSN1, SATB1, SBF2, SCD, SCGB2A2, SCGB3A1, SCRIB, SCRN1, SDC1, SDC2, SDHB, SEC62, SECISBP2,
SELENBP1, SELENON, SELP, SEM1, SEMA3B, SEMA3G, SEMA4D, SEMA5A, SEPTIN9, SERBP1, SERPINA4, SERPINA5, SERPINB2, SERPINB3, SERPINB4, SERPINB5, SERPINB7, SERPINB9, SERPINE1, SERPINF1, SET, SETBP1, SETD2, SETDB1, SF3B1,
SFN, SFRP1, SFRP4, SFTPB, SGK1, SGK3, SH2D1A, SH3GLB1, SH3PXD2A, SH3RF1, SHC1, SHC3, SHH, SHMT1, SIGLEC5, SIGLEC7, SIGLEC9, SIGMAR1, SIK2, SIK3, SIN3A, SIPA1, SIRT1, SIRT2, SIRT3,
SIRT7, SIVA1, SIX1, SKAP1, SKI, SKP2, SLC12A6, SLC12A7, SLC16A1, SLC16A2, SLC16A4, SLC18A2, SLC1A5, SLC22A1, SLC25A11, SLC25A27, SLC25A5, SLC25A6, SLC28A1, SLC28A3, SLC29A1, SLC29A3, SLC2A1, SLC2A3, SLC30A8,
SLC31A1, SLC37A4, SLC4A11, SLC67A1, SLC6A4, SLC7A5, SLC9A1, SLCO1B3, SMAD1, SMAD2, SMAD3, SMAD4, SMAD7, SMARCA4, SMARCA5, SMARCB1, SMARCC1, SMC1A, SMG1, SMN1, SMN2, SMO, SNAI1, SNAI2, SNAP25,
SNCA, SNCAIP, SNCG, SND1, SNIP1, SOCS1, SOCS2, SOCS3, SOCS6, SOD1, SOD2, SON, SORBS2, SOST, SOX1, SOX10, SOX11, SOX17, SOX2, SOX4, SOX7, SOX9, SP1, SPARC, SPARCL1,
SPART, SPDEF, SPHK1, SPIB, SPINK1, SPINK7, SPINT1, SPINT2, SPP1, SPRED1, SPRY2, SPTBN1, SQLE, SQSTM1, SRC, SRCIN1, SREBF1, SRF, SRGN, SRSF10, SRSF2, SRSF6, SRXN1, SRY, SS18,
SSBP2, SSRP1, SSTR2, ST14, ST3GAL6, ST6GAL1, ST8SIA1, STAB2, STAG2, STAT1, STAT3, STAT5A, STAT5B, STAT6, STC1, STC2, STIP1, STK11, STK17A, STK24, STK33, STK39, STK4, STMN1, STOML2,
STUB1, STX1A, SUFU, SULF1, SULF2, SULT1A1, SURF1, SVIL, SYCP3, SYK, SYVN1, TACC1, TACC2, TACC3, TACR1, TACSTD2, TAGLN, TAL1, TAPBP, TARBP2, TARDBP, TBC1D9, TBK1, TBX2, TBX21,
TBX3, TBX5, TCF21, TCF3, TCF4, TCF7L2, TCL1A, TDP1, TEK, TENT5C, TERC, TERT, TET1, TET2, TFAM, TFAP2A, TFAP4, TFE3, TFF1, TFF2, TFF3, TFPI2, TFRC, TGFA, TGFB1,
TGFB1I1, TGFB2, TGFB3, TGFBI, TGFBR1, TGFBR2, TGIF1, TGM2, THAP1, THBS1, THEMIS, THG1L, THPO, THRB, THY1, TIA1, TIAM1, TIE1, TIGAR, TIMM17A, TIMP1, TIMP2, TIMP3, TINF2, TK1,
TKTL1, TLE1, TLR2, TLR3, TLR4, TLR5, TLR6, TLR7, TLR8, TLR9, TLX1, TM4SF1, TMCO5A, TMEM260, TMPRSS11A, TMPRSS2, TMPRSS4, TMPRSS6, TNC, TNF, TNFAIP3, TNFRSF10A, TNFRSF10B, TNFRSF10C, TNFRSF10D,
TNFRSF11A, TNFRSF11B, TNFRSF12A, TNFRSF13B, TNFRSF13C, TNFRSF17, TNFRSF18, TNFRSF1A, TNFRSF1B, TNFRSF25, TNFRSF4, TNFRSF6B, TNFRSF8, TNFRSF9, TNFSF10, TNFSF11, TNFSF12, TNFSF13, TNFSF13B, TNFSF9, TNIK, TNK2, TNNI3, TNNT2, TNS2,
TOB1, TOP1, TOP2A, TOP3B, TOPBP1, TOX3, TP53, TP53BP1, TP53BP2, TP53INP1, TP63, TP73, TPD52, TPMT, TPP2, TPPP, TPT1, TPX2, TRA, TRA2B, TRADD, TRAF2, TRAF3, TRAF3IP2, TRAF6,
TRAP1, TREM1, TREM2, TRIAP1, TRIB2, TRIB3, TRIM13, TRIM24, TRIM28, TRIP10, TRPC1, TRPM7, TRPV1, TRPV2, TRPV4, TSC1, TSC2, TSPAN1, TSPO, TTF1, TTR, TUBA1B, TUBB3, TUBB6, TUBG1,
TULP3, TUSC2, TUSC3, TWIST1, TWIST2, TXN, TXN2, TXNIP, TYK2, TYMP, TYMS, TYR, TYRO3, TYRP1, U2AF1, UBA2, UBE2C, UBE3A, UBIAD1, UBQLN1, UBQLN2, UBR5, UCKL1, UCN, UCP2,
UGT1A1, UHRF1, UIMC1, ULBP1, ULBP2, ULK1, UMPS, UNC13A, UNC5B, UQCRB, URI1, USP10, USP11, USP12, USP14, USP2, USP28, USP3, USP47, USP8, USP9X, UXT, VAMP2, VAPB, VARS2,
VASH1, VAV3, VCAM1, VCAN, VCP, VDAC1, VDR, VEGFA, VEGFB, VEGFC, VEGFD, VGF, VHL, VIM, VKORC1, VKORC1L1, VMP1, VPREB1, VPS13A, VSIG1, VTCN1, VWCE, VWF, WAS, WDR48,
WDR73, WEE1, WFDC2, WIF1, WNK1, WNK3, WNT1, WNT10B, WNT3A, WNT4, WNT5A, WRAP53, WRN, WT1, WTAP, WWOX, WWP1, WWP2, XAF1, XAGE1B, XBP1, XDH, XIAP, XPA, XPC,
XPO1, XPO5, XRCC1, XRCC2, XRCC3, XRCC4, XRCC5, XRCC6, YAP1, YBX1, YBX3, YES1, YWHAB, YWHAE, YWHAG, YWHAZ, YY1, ZAP70, ZBTB16, ZBTB20, ZBTB4, ZBTB7A, ZC3HAV1, ZEB1, ZEB2,
ZFAT, ZFHX3, ZFP36, ZFX, ZNF143, ZNF175, ZNF217, ZNF385B, ZNF395, ZPR1, ZRSR2
